# Cocaine addiction

Organism: Rattus norvegicus
Source: miEAA, KEGG mature

microRNAs (14):
- rno-let-7d-5p
- rno-miR-10b-5p
- rno-miR-124-3p
- rno-miR-132-3p
- rno-miR-134-5p
- rno-miR-139-5p
- rno-miR-146a-5p
- rno-miR-181a-5p
- rno-miR-206-3p
- rno-miR-21-5p
- rno-miR-29a-3p
- rno-miR-30e-5p
- rno-miR-376b-5p
- rno-miR-9a-5p
